GO term: protein-FAD linkage
Species: Schizosaccharomyces pombe
Database: Gene Ontology annotations
Description: The formation of a linkage between a protein amino acid and flavin-adenine dinucleotide (FAD).
Identifier: GO:0018293
Parent terms: is a protein modification process
Aspect: biological process
Evidence codes: ISS sequence or structural similarity

Genes annotated directly (1):
- emi5 (succinate dehydrogenase subunit Emi5): involved in, ISS
